# GOBP_CELL_SUBSTRATE_ADHESION

Organism: Homo sapiens
Source: MSigDB 2026.2.Hs, GO biological process

cell-substrate adhesion

Members (339):
ABL1, ACER2, ACTG1, ACTN1, ACTN2, ACTN3, ACTN4, ACVRL1, ADAM15, ADAM9, ADAMTS12, ADAMTS13, ADAMTS9, AGR2, AJAP1, ALOX15, ANGPTL3, ANKRD28, ANTXR1, AP1AR, APOA1, APOD, ARHGAP6, ARHGEF7, ARL2,
ATP1B2, ATXN3, BCAM, BCR, BST1, C1QBP, CALR, CAMSAP3, CAPN2, CARMIL1, CASK, CASS4, CCDC80, CCL21, CCL25, CCL28, CCR7, CD34, CD36, CD3E, CD44, CD63, CD96, CDC42, CDH11,
CDH13, CDK6, CDKN2A, CEACAM6, CFL1, CIB1, CLASP1, CLASP2, COL13A1, COL16A1, COL17A1, COL26A1, COL3A1, CORO1A, CORO1C, CORO2B, CRK, CRKL, CSF1, CSPG5, CTTN, CUL5, CX3CL1, DAB2, DAG1,
DAPK3, DDR1, DEFB118, DISC1, DLC1, DMD, DMTN, DOCK1, DOCK5, DUSP22, DUSP3, ECM2, EDIL3, EFEMP2, EFNA1, EFNA5, EMID1, EMILIN1, EMP2, EPDR1, EPHA1, EPHA3, EPHB1, EPHB3, FAM107A,
FAT2, FBLN1, FBLN2, FBLN5, FER, FERMT1, FERMT2, FERMT3, FGA, FGB, FGG, FLNA, FN1, FRAS1, FREM1, FREM2, FREM3, FUT1, FZD4, FZD7, GBP1, GCNT2, GDPD2, GFUS, GPM6B,
GREM1, GSK3A, GSK3B, HACD1, HAS2, HOXA7, HOXD3, HPSE, HRG, HTN1, ILK, IQSEC1, ITGA1, ITGA10, ITGA11, ITGA2, ITGA2B, ITGA3, ITGA4, ITGA5, ITGA6, ITGA7, ITGA8, ITGA9, ITGAD,
ITGAE, ITGAL, ITGAM, ITGAV, ITGAX, ITGB1, ITGB1BP1, ITGB2, ITGB3, ITGB4, ITGB5, ITGB6, ITGB7, ITGB8, ITGBL1, JAG1, JAK2, JUP, KANK1, KDR, KIF14, L1CAM, LAMA5, LAMB1, LAMB2,
LAMB3, LAMB4, LAMC1, LAMC3, LDB1, LEF1, LIMCH1, LIMS1, LYVE1, MACF1, MADCAM1, MAP4K4, MDK, MEGF11, MELTF, MICALL2, MINK1, MIR183, MIR192, MIR29C, MIR503, MIR92A1, MIR939, MKLN1, MMP12,
MMP14, MSLN, MSLNL, MUC4, MYADM, MYOC, NDNF, NEDD9, NEXMIF, NF1, NF2, NID1, NID2, NOTCH1, NPNT, NPY, NRP1, NTN4, NTN5, OLFM4, OSBPL3, OTOA, P4HB, PARVA, PARVB,
PARVG, PDGFB, PDPN, PEAK1, PHLDB2, PIK3CB, PIK3R1, PIP5K1A, PKD1, PKHD1, PKP2, PLAU, PLAUR, PLEKHA2, PLET1, PLG, PLPP3, POPDC1, POSTN, PPFIA1, PPFIA2, PPM1F, PRKCA, PRKX, PTEN,
PTK2, PTK2B, PTPN1, PTPRA, PTPRJ, PTPRK, PTPRO, PXN, RAB1A, RAB40C, RAC1, RAC2, RAC3, RADIL, RASA1, RCC2, RELL2, RHOA, RHOD, RIN2, RNF7, ROCK1, ROCK2, RRAS, RREB1,
RSU1, S100A10, SDC4, SEMA3E, SERPINE1, SFRP1, SGCE, SIGLEC1, SKAP1, SLC9A1, SLK, SMAD3, SMAD6, SNED1, SORBS1, SORBS3, SPOCK1, SPOCK2, SPOCK3, SPRY4, SRC, SRCIN1, SRGAP2, STK4, STRC,
STRCP1, SVEP1, TACSTD2, TAOK2, TBCD, TECTA, TEK, TESK1, TESK2, THBS1, THBS3, THSD1, THY1, TIAM1, TLN1, TMEM8B, TNN, TNS1, TRIOBP, TRIP6, TSC1, TSPAN11, TYRO3, UNC13D, UTRN,
VAMP3, VAPA, VCAM1, VCL, VEGFA, VIT, VTN, VWA2, VWF, WASHC2C, WHAMM, WNT1, WNT4, ZYX

Exact source: GO:0031589
